Organism: Homo sapiens
Source: Harmonizome dataset DISEASES Text-mining Gene-Disease Association Evidence Scores
Set type: disease
Association: gene-disease associations from automated text-mining of biomedical literature
Measurement: association by text-mining

Genes (65):
- NYX (nyctalopin)
- CACNA1F (calcium voltage-gated channel subunit alpha1 F)
- GRM6 (glutamate metabotropic receptor 6)
- TRPM1 (transient receptor potential cation channel subfamily M member 1)
- CABP4 (calcium binding protein 4)
- GPR179 (G protein-coupled receptor 179)
- LRIT3 (leucine rich repeat, Ig-like and transmembrane domains 3)
- GNAT1 (G protein subunit alpha transducin 1)
- RHO (rhodopsin)
- PDE6B (phosphodiesterase 6B)
- GRK1 (G protein-coupled receptor kinase 1)
- RDH5 (retinol dehydrogenase 5)
- MTMR10 (myotubularin related protein 10)
- OTUD7A (OTU deubiquitinase 7A)
- SDK2 (sidekick cell adhesion molecule 2)
- GPR34 (G protein-coupled receptor 34)
- NR2E3 (nuclear receptor subfamily 2 group E member 3)
- SLC24A1 (solute carrier family 24 member 1)
- CDK16 (cyclin dependent kinase 16)
- SDK1 (sidekick cell adhesion molecule 1)
- USP11 (ubiquitin specific peptidase 11)
- RPGR (retinitis pigmentosa GTPase regulator)
- ZNF41 (zinc finger protein 41)
- ZNF81 (zinc finger protein 81)
- GK (glycerol kinase)
- NDP (norrin cystine knot growth factor NDP)
- CHRNA7 (cholinergic receptor nicotinic alpha 7 subunit)
- RP2 (RP2 activator of ARL3 GTPase)
- SYNJ1 (synaptojanin 1)
- RPE65 (retinoid isomerohydrolase RPE65)
- ABCA4 (ATP binding cassette subfamily A member 4)
- CACNA2D4 (calcium voltage-gated channel auxiliary subunit alpha2delta 4)
- GUCY2D (guanylate cyclase 2D, retinal)
- CRB1 (crumbs cell polarity complex component 1)
- CACNA1D (calcium voltage-gated channel subunit alpha1 D)
- PRPF3 (pre-mRNA processing factor 3)
- PRPF8 (pre-mRNA processing factor 8)
- BMP8B (bone morphogenetic protein 8b)
- STRA6 (signaling receptor and transporter of retinol STRA6)
- TRPM3 (transient receptor potential cation channel subfamily M member 3)
- CHRFAM7A (CHRNA7 (exons 5-10) and FAM7A (exons A-E) fusion)
- EYS (EGF-like photoreceptor maintenance factor)
- SPTBN1 (spectrin beta, non-erythrocytic 1)
- SGPL1 (sphingosine-1-phosphate lyase 1)
- BSN (bassoon presynaptic cytomatrix protein)
- MYBPC1 (myosin binding protein C1)
- CNGB3 (cyclic nucleotide gated channel subunit beta 3)
- TULP1 (TUB like protein 1)
- CNGA3 (cyclic nucleotide gated channel subunit alpha 3)
- SOX3 (SRY-box transcription factor 3)
- AIPL1 (AIP like 1 HSP90 co-chaperone)
- OPN4 (opsin 4)
- RPGRIP1 (RPGR interacting protein 1)
- HTN3 (histatin 3)
- SAG (S-antigen visual arrestin)
- OCA2 (OCA2 melanosomal transmembrane protein)
- CASK (calcium/calmodulin dependent serine protein kinase)
- KNTC1 (kinetochore associated 1)
- MAOB (monoamine oxidase B)
- GDF5 (growth differentiation factor 5)
- CDR1 (cerebellar degeneration related 1)
- CRX (cone-rod homeobox)
- ADRB3 (adrenoceptor beta 3)
- IDUA (alpha-L-iduronidase)
- RBP3 (retinol binding protein 3)

Set: congenital stationary night blindness
A night blindness that is characterized by hemeralopia with a moderate loss of visual acuity and caused by defective photoreceptor-to-bipolar cell signaling with common ERG findings of reduced or absent b-waves and generally normal a-waves. (Human Disease Ontology, DOID_0050534)
